Organism: Homo sapiens
Source: Gene Ontology annotations
Aspect: molecular function
Evidence codes: IBA biological aspect of ancestor; IDA direct assay

Genes annotated directly (3):
- CYP1A1 (cytochrome P450 family 1 subfamily A member 1): enables, IDA PMID:15041462
- CYP4A11 (cytochrome P450 family 4 subfamily A member 11): enables, IBA
- CYP4A22 (cytochrome P450 family 4 subfamily A member 22): enables, IBA

Further genes annotated to more specific terms (19):
- CYP2C9 (cytochrome P450 family 2 subfamily C member 9)
- CYP2F1 (cytochrome P450 family 2 subfamily F member 1)
- CYP4F12 (cytochrome P450 family 4 subfamily F member 12)
- CYP4F2 (cytochrome P450 family 4 subfamily F member 2)
- CYP4Z1 (cytochrome P450 family 4 subfamily Z member 1)
- CYP2A7 (cytochrome P450 family 2 subfamily A member 7)
- CYP2C19 (cytochrome P450 family 2 subfamily C member 19)
- CYP2S1 (cytochrome P450 family 2 subfamily S member 1)
- CYP2D6 (cytochrome P450 family 2 subfamily D member 6 (gene/pseudogene))
- CYP2J2 (cytochrome P450 family 2 subfamily J member 2)
- CYP1A2 (cytochrome P450 family 1 subfamily A member 2)
- CYP2B6 (cytochrome P450 family 2 subfamily B member 6)
- CYP1B1 (cytochrome P450 family 1 subfamily B member 1)
- CYP3A4 (cytochrome P450 family 3 subfamily A member 4)
- CYP2C18 (cytochrome P450 family 2 subfamily C member 18)
- CYP2C8 (cytochrome P450 family 2 subfamily C member 8)
- CYP2E1 (cytochrome P450 family 2 subfamily E member 1)
- CYP2A13 (cytochrome P450 family 2 subfamily A member 13)
- CYP2A6 (cytochrome P450 family 2 subfamily A member 6)

GO term: arachidonate monooxygenase activity
Catalysis of the incorporation of one atom from molecular oxygen into arachidonic acid and the reduction of the other atom of oxygen to water.
Identifier: GO:0008391
Synonyms: arachidonic acid monooxygenase activity
Parent terms: is a monooxygenase activity; is a oxidoreductase activity, acting on paired donors, with incorporation or reduction of molecular oxygen
Child terms with annotated genes: arachidonate epoxygenase activity (21)
